# RBAK (RB associated KRAB zinc finger) (part 3 of 3)

Organism: Homo sapiens
Source: GTRD 20.06
Method: at least one ChIP-seq meta-cluster of the factor in the promoter, -1000 to +100 bp from the transcription start site

Bound genes, continued:
NUDCD3, NUDT12, NUDT13, NUDT16L1, NUDT17, NUDT21, NUDT4, NUDT5, NUDT9, NUF2, NUFIP1, NUMA1, NUP133, NUP153, NUP155, NUP188, NUP205, NUP210L, NUP35, NUP43, NUP50P4, NUP58, NUP62, NUP85, NUP88,
NUP93, NUP93-DT, NUP98, NUTF2, NUTM2A-AS1, NUTM2B-AS1, NXN, NXT1, NYAP1, OAS1, OAZ1, OAZ2, OBI1, OBSCN, OBSL1, OCIAD1, OCRL, ODAD3, ODAD4, ODF1, ODF2, ODR4, OGA, OGFOD1, OGG1,
OGT, OMA1, ONECUT1, OPA3, OPALIN, OPHN1, OPN1SW, OPRK1, OPRL1, OR13E1P, OR13Z3P, OR1H1P, OR1J2, OR52N1, OR7M1P, ORAI2, ORC3, ORC4, ORMDL3, OS9, OSBPL11, OSBPL8, OSBPL9, OSCAR, OSGEP,
OSGIN1, OSTM1, OTOA, OTUD1, OTUD4, OTUD5, OVGP1, P2RY4, P3H1, P3H3, P3H4, P4HA1, PA2G4, PABPC1, PABPC4, PABPN1, PACC1, PACRG, PACS1, PACSIN2, PAF1, PAFAH2, PAGE2B, PAGE3, PAIP2,
PAK2, PALLD, PALM2, PAN2, PAN3, PANK3, PANK4, PAPLN, PAPOLA, PAPOLG, PAQR9, PAQR9-AS1, PARP10, PARP2, PARP6, PASK, PAWR, PAX6, PBLD, PBRM1, PC, PCARE, PCAT19, PCBP1-AS1, PCBP2,
PCDH1, PCDH15, PCDHA11, PCGF6, PCID2, PCIF1, PCLAF, PCM1, PCMT1, PCNT, PCNX2, PCNX3, PCNX4, PCNX4-DT, PCP4, PCSK1N, PCSK4, PCSK6, PCTP, PCYT1A, PDCD10, PDCD11, PDCD2L, PDE11A-AS1, PDE4A,
PDE4B, PDE4C, PDE4DIPP6, PDE6D, PDE7B-AS1, PDE8B, PDF, PDHA1, PDHB, PDIA4, PDIA5, PDK1P2, PDLIM1, PDLIM2, PDXK, PDZD2, PDZD4, PDZD8, PDZK1IP1, PDZPH1P, PDZRN3, PEAK1, PEF1, PEG10, PELI1,
PELP1, PELP1-DT, PEMT, PES1, PEX10, PEX12, PEX13, PEX14, PEX26, PEX3, PEX5L, PEX6, PFAS, PFDN4P1, PFDN6, PFKFB2, PFKM, PFKP, PGAP2, PGBD4, PGD, PGK1, PGM1, PGM2L1, PGPEP1,
PGPEP1L, PGS1, PHACTR4, PHAF1, PHAX, PHB1, PHB2, PHC2, PHF11, PHF12, PHF13, PHF19, PHF21A, PHF23, PHF5AP4, PHF8, PHIP, PHKB, PHLPP1, PHPT1, PHTF2, PHYHD1, PHYHIP, PHYHIPL, PHYKPL,
PI4KA, PI4KB, PIAS3, PIDD1, PIERCE2, PIGG, PIGN, PIGQ, PIGU, PIH1D1, PIK3R1, PIK3R2, PIK3R5, PIP4K2A, PIP5K1A, PIP5K1B, PIPOX, PISD, PITPNA-AS1, PITPNM3, PITRM1, PITX1, PITX1-AS1, PIWIL2, PJVK,
PKIG, PKM, PKN1, PKN3, PKNOX1, PKP1, PKP3, PLA2G10P1, PLA2G2A, PLA2G4C, PLA2G4E-AS1, PLA2G6, PLAA, PLAGL2, PLAU, PLAUR, PLB1, PLCD3, PLCG1, PLD1, PLD2, PLD3, PLD4, PLD6, PLEKHA1,
PLEKHA4, PLEKHA5, PLEKHA6, PLEKHA7, PLEKHA8, PLEKHA8P1, PLEKHB1, PLK3, PLK5, PLLP, PLPP3, PLPP4, PLPP7, PLVAP, PLXDC1, PLXNB3, PMAIP1, PMEPA1, PML, PMP22, PMPCA, PMS2P3, PNCK, PNISR, PNKD,
PNLIPRP1, PNO1, PNPLA6, PNPLA8, PNRC2, POC1A, POC1B-GALNT4, PODN, PODNL1, POFUT1, POFUT4, POGLUT2, POLA1, POLB, POLD2, POLDIP2, POLDIP3, POLE3, POLG2, POLH, POLK, POLL, POLN, POLR1A, POLR1B,
POLR1E, POLR1G, POLR2B, POLR2C, POLR2E, POLR3A, POLR3B, POLR3E, POLR3K, POLRMT, POM121, POM121C, POMGNT2, POMK, POMP, POMT1, POMT2, PON2, POP1, POP4, POTEA, POU2F2, PPA2, PPARGC1B, PPATP2,
PPCDC, PPCS, PPFIA4, PPIA, PPIB, PPIE, PPIL2, PPIL4, PPM1F, PPM1L, PPME1, PPP1R11, PPP1R12A, PPP1R12B, PPP1R12C, PPP1R13L, PPP1R14A, PPP1R14B, PPP1R27, PPP1R36, PPP1R3D, PPP1R3F, PPP1R7, PPP1R8, PPP2R3C,
PPP2R5B, PPP2R5C, PPP3CB, PPP3CB-AS1, PPP4R3B, PPP4R4, PPP6C, PPP6R1, PPRC1, PPTC7, PPY, PRADC1, PRAF2, PRANCR, PRCC, PRDM15, PRDM4, PRDM6, PRDX3, PRDX5, PRDX5P1, PRDX6, PREB, PRECSIT, PRELID3BP4,
PREP-AS1, PREPL, PRH1, PRH1-PRR4, PRIM1, PRKAA2, PRKAB2, PRKACA, PRKAR1B, PRKAR1B-AS2, PRKCH, PRKCH-AS1, PRKCI, PRKCSH, PRKCZ, PRKD3, PRKD3-DT, PRKDC, PRKN, PRKRA, PRKRIP1, PRLH, PRLR, PRMT5, PRMT5-DT,
PRMT6, PRMT7, PRO1804, PROC, PRORP, PROSER1, PROSER3, PROX1-AS1, PRPF19, PRPF31, PRPF38B, PRPF4, PRPF40B, PRPS2, PRPSAP1, PRR11, PRR12, PRR14, PRR29, PRR29-AS1, PRR3, PRR4, PRR7, PRR9, PRRC1,
PRRC2B, PRRG2, PRRX1, PRSS16, PRSS22, PRSS29P, PRSS38, PRSS54, PRSS8, PRUNE1, PRUNE2, PRXL2A, PSD3, PSEN2, PSENEN, PSG10P, PSG4, PSG8, PSG9, PSMA2, PSMA3, PSMB1, PSMB3, PSMB4, PSMB5,
PSMB6, PSMC2, PSMC3, PSMC4, PSMC6, PSMD10, PSMD11, PSMD12, PSMD13, PSMD2, PSMD3, PSMD4, PSMD7, PSMD7-DT, PSME3, PSMF1, PSMG1, PSPH, PSTK, PSTPIP1, PTBP1, PTCD1, PTCD3, PTDSS2, PTGDR,
PTGER4, PTGES, PTGES3, PTGES3P4, PTH1R, PTK2, PTK2B, PTK7, PTMA, PTOV1, PTP4A1, PTPA, PTPN11, PTPN12, PTPN18, PTPN23, PTPN23-DT, PTPN9, PTPRF, PTPRK, PTPRT, PTRHD1, PTS, PUM1, PUM2,
PURG, PUS10, PUS3, PVRIG, PWP1, PWWP3A, PXDN, PXMP2, PXMP4, PXT1, PYCR2, PYY2, QKI, QRFPR, QRICH2, QTRT1, QTRT2, R3HCC1, R3HCC1L, R3HDM1, R3HDM2, RAB11A, RAB11FIP3, RAB18, RAB19,
RAB1A, RAB1B, RAB23, RAB29, RAB30, RAB30-DT, RAB38, RAB3B, RAB3C, RAB3GAP1, RAB3GAP2, RAB40B, RAB40C, RAB4A, RAB5B, RAB5C, RAB7B, RAB8B, RABAC1, RABGAP1L, RABL3, RABL6, RACK1, RAD18, RAD50,
RAD51, RAD51B, RAD52, RAD54L, RAD9A, RAD9B, RADIL, RADX, RAET1G, RAET1M, RAF1, RALBP1, RALGAPA2, RALGAPB, RAMAC, RAMACL, RAMP3, RANBP1, RANBP10, RANBP2, RANBP3, RANBP3-DT, RANGAP1, RAPGEFL1, RARS2,
RASGRF2, RASIP1, RASSF1, RASSF4, RASSF5, RASSF8, RAVER1, RB1CC1, RBAK, RBAK-RBAKDN, RBBP5, RBBP6, RBBP7, RBBP9, RBFOX2, RBFOX3, RBL1, RBL2, RBM11P1, RBM17, RBM22, RBM25, RBM26, RBM26-AS1, RBM33,
RBM33-DT, RBM34, RBM41, RBM42, RBM5, RBM5-AS1, RBM6, RBM8A, RBMS3, RBPJ, RBPMS, RC3H2, RCAN1, RCAN2, RCAN3, RCC1, RCHY1, RCL1, RCN1, RDH10, RDH11, RDH14, REC114, RECQL4, RECQL5,
REEP4, REEP6, RELCH, RELL2, REPIN1, RERG, RETREG3, RETSAT, REV3L, REXO1, REXO2, REXO5, RFC4, RFFL, RFT1, RFTN1, RFX1, RFX2, RGMA, RGS14, RGS19, RGS5, RHBDD1, RHBDF1, RHOA,
RHOBTB1, RHOBTB2, RHOBTB3, RHOXF1P1, RIBC1, RIC8B, RIDA, RIF1, RIMBP2, RIMOC1, RIMS1, RIMS2, RIN3, RINL, RIOX1, RIOX2, RIPOR3-AS1, RLIG1, RLIM, RMND1, RMND5B, RMP24, RMP64, RN7SK, RN7SKP113,
RN7SKP114, RN7SKP115, RN7SKP116, RN7SKP12, RN7SKP15, RN7SKP16, RN7SKP161, RN7SKP187, RN7SKP204, RN7SKP216, RN7SKP222, RN7SKP232, RN7SKP241, RN7SKP276, RN7SKP278, RN7SKP3, RN7SKP39, RN7SKP73, RN7SL1, RN7SL105P, RN7SL113P, RN7SL170P, RN7SL176P, RN7SL177P, RN7SL23P,
RN7SL246P, RN7SL259P, RN7SL262P, RN7SL30P, RN7SL32P, RN7SL330P, RN7SL346P, RN7SL380P, RN7SL38P, RN7SL40P, RN7SL420P, RN7SL443P, RN7SL448P, RN7SL451P, RN7SL465P, RN7SL481P, RN7SL504P, RN7SL521P, RN7SL523P, RN7SL555P, RN7SL571P, RN7SL618P, RN7SL645P, RN7SL658P, RN7SL684P,
RN7SL692P, RN7SL812P, RN7SL862P, RN7SL868P, RNA5SP137, RNA5SP18, RNA5SP195, RNA5SP218, RNA5SP27, RNA5SP286, RNA5SP301, RNA5SP439, RNA5SP448, RNA5SP470, RNA5SP476, RNA5SP56, RNASE4, RNASEH2A, RNASEH2C, RND1, RNF10, RNF113A, RNF121, RNF145, RNF187,
RNF217-AS1, RNF220, RNF223, RNF224, RNF227, RNF32, RNF4, RNF43, RNGTT, RNMT, RNPC3, RNPC3-DT, RNU1-1, RNU1-134P, RNU1-2, RNU1-58P, RNU11, RNU12, RNU2-17P, RNU4-1, RNU4-2, RNU4-32P, RNU4-40P, RNU4-68P, RNU4-77P,
RNU4-81P, RNU4-89P, RNU4ATAC, RNU5A-1, RNU5A-8P, RNU5B-1, RNU5D-1, RNU5E-1, RNU5E-4P, RNU5E-6P, RNU5F-1, RNU6-1, RNU6-1104P, RNU6-110P, RNU6-1280P, RNU6-148P, RNU6-19P, RNU6-2, RNU6-231P, RNU6-253P, RNU6-283P, RNU6-323P, RNU6-377P, RNU6-406P, RNU6-411P,
RNU6-418P, RNU6-494P, RNU6-672P, RNU6-7, RNU6-71P, RNU6-797P, RNU6-8, RNU6-844P, RNU6-859P, RNU6-9, RNU6-92P, RNU6-938P, RNU6ATAC, RNU6ATAC11P, RNU6ATAC27P, RNU6ATAC38P, RNU7-107P, RNU7-134P, RNU7-80P, RNU7-88P, RNVU1-14, RNVU1-15, RNVU1-18, RNVU1-2, RNVU1-21,
RNVU1-22, RNVU1-27, RNVU1-28, RNVU1-2A, RNVU1-3, RNVU1-31, RNVU1-34, RNVU1-4, RNVU1-6, RNVU1-7, RNY1, RNY1P10, RNY3, RO60, ROPN1L, RORC, RPA1, RPA2, RPA3, RPAIN, RPAP2, RPAP3, RPGRIP1L, RPH3AL, RPIA,
RPL10, RPL10A, RPL11, RPL11P4, RPL12, RPL13, RPL13P2, RPL13P6, RPL15, RPL17, RPL17-C18orf32, RPL17P33, RPL18A, RPL21P58, RPL22, RPL23A, RPL23AP12, RPL23AP75, RPL23AP79, RPL24, RPL26, RPL26L1, RPL26L1-AS1, RPL27, RPL27A,
RPL27P4, RPL29, RPL30, RPL31, RPL31P2, RPL32, RPL32P3, RPL34P6, RPL35A, RPL36, RPL36A, RPL36A-HNRNPH2, RPL36AP26, RPL37, RPL39P28, RPL41, RPL5, RPL5P33, RPL6, RPL6P25, RPL7, RPL7A, RPL7AP52, RPL7L1, RPL7L1P10,
RPL8, RPLP1, RPLP2, RPP21, RPP30, RPP40, RPPH1, RPS10P5, RPS12P18, RPS12P24, RPS12P28, RPS12P29, RPS12P31, RPS13, RPS13P8, RPS14, RPS15A, RPS17P1, RPS18, RPS18P12, RPS19, RPS19P7, RPS2, RPS21-DT, RPS21P1,
RPS23, RPS24, RPS25, RPS26, RPS27, RPS27A, RPS28, RPS29, RPS29P24, RPS2P3, RPS3, RPS4X, RPS6KA1, RPS6KA2, RPS6KA2-IT1, RPS6KB1, RPS6KB2, RPS7, RPS7P3, RPS8, RPSA, RPTOR, RRAS2, RRM1, RRN3P1,
RRP1, RRP12, RRP1B, RRP7BP, RRS1, RRS1-DT, RSBN1, RSF1, RSL1D1, RSPH14, RSPH3, RSRC2, RTEL1, RTEL1-TNFRSF6B, RTL10, RTL8C, RTN4RL1-AS1, RTP1, RTTN, RUBCN, RUFY3, RUNDC3A, RUNDC3B, RUVBL2, RWDD1,
RWDD4, RYR1, S100A11, S100A13, S100A2, S1PR5, SAC3D1, SACK1C, SACK1E, SAFB2, SAG, SALL4, SAMD11, SAMD12, SAMD13, SAMD14, SAMD4B, SAMM50, SAP130, SAP30, SAP30-DT, SAP30L, SAR1A, SAR1B, SARAF,
SARM1, SARNP, SARS2, SART1, SART3, SASH3, SASS6, SATL1, SAV1, SAYSD1, SBK2, SBNO1, SBSN, SCAF1, SCAF11, SCAMP3, SCAMP4, SCAMP5, SCAND3, SCAPER, SCARB1, SCARB2, SCARNA12, SCARNA13, SCARNA2,
SCGN, SCIMP, SCIN, SCLY, SCMH1, SCN4B, SCN5A, SCN8A, SCN9A, SCNN1B, SCYL3, SDC3, SDCBP2-AS1, SDCCAG8, SDF2, SDHAF3, SDHB, SEC11A, SEC11C, SEC14L1, SEC14L5, SEC22A, SEC22B, SEC23IP, SEC24C,
SEC24D, SEC31A, SEC31B, SEC61A1, SEC61B, SEC61G, SEC61G-DT, SEC63, SECISBP2, SECISBP2L, SECTM1, SEH1L, SEL1L, SELENBP1, SELENOH, SELENOI, SELENOW, SELL, SELPLG, SEM1, SEMA3B, SEMA4A, SEMA4B, SEMA4D, SEMA6C,
SEPHS1P6, SEPSECS, SEPTIN11, SEPTIN2, SEPTIN4, SEPTIN5, SEPTIN7P13, SEPTIN8, SEPTIN9, SERBP1, SERGEF, SERINC4, SERPINB2, SERPINI1, SERTAD1, SERTAD3, SERTAD3-AS1, SERTAD4, SESN1, SESN2, SET, SETD2, SETD3, SETD5, SETD9,
SETDB2, SETMAR, SEZ6, SF3A1, SF3A3, SF3B1, SF3B2, SF3B5, SFPQ, SFRP5, SFSWAP, SFT2D2, SFT2D3, SFTPB, SFXN5, SGCA, SGCE, SGF29, SGK2, SGK3, SGO1, SGSM2, SGSM3, SGTA, SH2B1,
SH2D3A, SH2D5, SH2D6, SH2D7, SH3BGR, SH3BGRL2, SH3BP1, SH3BP5, SH3GL2, SH3PXD2A, SH3RF2, SHANK2, SHARPIN, SHBG, SHC1, SHC2, SHCBP1L, SHF, SHLD1, SHLD3, SHMT1, SHMT2, SHOC2, SHPK, SHPRH,
SHQ1, SIAH1, SIKE1, SIL1, SIN3A, SIPA1L2, SIPA1L3, SIRPA, SIRT2, SIRT3, SIRT4, SIRT6, SKA2, SKAP1, SKIC3, SKIC8, SKP2, SLC12A4, SLC12A6, SLC12A8, SLC12A9, SLC13A3, SLC13A4, SLC14A1, SLC15A1,
SLC16A1, SLC16A13, SLC16A5, SLC17A3, SLC17A5, SLC19A1, SLC1A3, SLC20A2, SLC22A14, SLC22A2, SLC22A23, SLC22A4, SLC22A8, SLC23A1, SLC24A1, SLC24A4, SLC25A12, SLC25A19, SLC25A27, SLC25A30, SLC25A32, SLC25A34, SLC25A3P1, SLC25A51P4, SLC25A53,
SLC25A6, SLC25A6P1, SLC25A6P6, SLC26A11, SLC27A4, SLC27A5, SLC29A1, SLC2A10, SLC2A6, SLC30A3, SLC30A5, SLC30A6, SLC30A6-DT, SLC30A9, SLC31A1, SLC31A2, SLC33A2, SLC35A1, SLC35B4, SLC35E3, SLC35F3, SLC35F5, SLC35H1, SLC36A1, SLC36A3,
SLC37A3, SLC38A1, SLC38A10, SLC38A12, SLC38A7, SLC38A9, SLC39A7, SLC3A2, SLC41A1, SLC43A1, SLC43A2, SLC44A2, SLC44A3-AS1, SLC45A4-AS1, SLC46A1, SLC47A1P1, SLC49A4, SLC4A1AP, SLC4A1APP2, SLC4A2, SLC50A1, SLC51A, SLC5A10, SLC5A11, SLC5A9,
SLC60A2, SLC60A2-DT, SLC6A12, SLC6A13, SLC6A15, SLC6A3, SLC7A6, SLC7A6OS, SLC7A8, SLC7A9, SLC9A6, SLC9D1, SLCO2A1, SLMAP, SLX4IP, SMAD3, SMAD7, SMARCA2, SMARCAL1, SMARCB1, SMARCC1, SMARCC2, SMARCD3, SMC1A, SMC4,
SMCR8, SMG1, SMG1P3, SMG5, SMG6, SMG7, SMG7-AS1, SMIM10, SMIM12, SMIM13, SMIM2-AS1, SMIM22, SMIM23, SMIM26, SMIM30, SMPD3, SMPD4P1, SMTN, SMUG1, SMYD4, SNAP47, SNAP91, SNAPC3, SNAPC4, SNAPC5P1,
SNAPIN, SNCB, SND1, SNF8, SNHG1, SNHG10, SNHG11, SNHG12, SNHG16, SNHG17, SNHG19, SNHG29, SNHG3, SNHG33, SNHG35, SNHG4, SNIP1, SNORA13, SNORA14B, SNORA16A, SNORA17B, SNORA24B, SNORA48, SNORA54, SNORA64,
SNORA74, SNORD101, SNORD115-21, SNORD118, SNORD12C, SNORD15A, SNORD25, SNORD26, SNORD27, SNORD35B, SNORD37, SNORD42B, SNORD46, SNORD55, SNORD58B, SNORD60, SNRNP25, SNRNP40, SNRNP48, SNRNP70, SNRPA, SNRPA1, SNRPA1-DT, SNRPB, SNRPC,
SNRPD3, SNRPE, SNRPF, SNRPF-DT, SNU13, SNUPN, SNW1, SNX1, SNX10-AS1, SNX11, SNX14, SNX16, SNX17, SNX19, SNX24, SNX27, SNX3, SNX33, SNX5, SNX8, SNX9, SOBP, SOCS5P4, SOCS7, SOD1,
SOD2, SON, SORBS2, SORCS1, SORL1, SORT1, SOS1, SOX21-AS1, SOX30, SOX5, SOX6, SOX9-AS1, SP140L, SP2, SP4, SP7, SPACA3, SPACA6, SPAG16, SPAG17, SPAG6, SPAG9, SPAST, SPATA24, SPC25,
SPCS1, SPCS2, SPECC1, SPECC1-DT, SPEF1, SPEF2, SPEM2, SPIDR, SPIN2B, SPINT1-AS1, SPIRE2, SPMIP3, SPMIP9, SPN, SPOP, SPP2, SPRED1, SPRED3, SPRING1, SPRTN, SPRYD7, SPRYD7P1, SPSB1, SPTAN1, SPTBN1,
SPTBN4, SPTSSA, SQSTM1, SRCAP, SRCIN1, SRD5A3-AS1, SREBF2, SREK1IP1, SRGAP3, SRGAP3-AS3, SRP14, SRP14-DT, SRP68, SRP9, SRPRB, SRRM1, SRRM2, SRRM2-AS1, SRRT, SRSF1, SRSF10, SRSF11, SRSF2, SRSF3, SRSF7,
SRSF9, SS18L1, SSB, SSBP2, SSBP3, SSH1, SSH2, SSNA1, SSR2, SSR3, SSR4, SSTR5-AS1, ST3GAL1, ST3GAL2, ST3GAL3, ST6GALNAC2, ST7L, STAB2, STAG3, STAG3L5P, STAM, STAM-DT, STARD10, STARD4, STAT6,
STAU1, STC2, STIM1, STING1, STK10, STK25, STK32A, STMN1, STMN3, STN1, STON2, STOX2, STRA6, STRADA, STRADB, STRIP1, STRN, STRN3, STRN4, STUB1, STUM, STX11, STX16, STX16-NPEPL1, STX18,
STX18-AS1, STX2, STX4, STXBP2, STXBP5-AS1, STYK1, SUCLA2, SUCLG1, SUCO, SUFU, SUGP1, SUGT1, SUGT1-DT, SUGT1P3, SUGT1P4-STRA6LP, SUGT1P4-STRA6LP-CCDC180, SULT1A2, SUMO2P12, SUN1, SUN2, SUOX, SUPT16HP1, SUPT4H1, SUPT5H, SUPT6H,
SUPT7L, SUSD4, SUV39H1, SUZ12, SVBP, SVIL-AS1, SVOP, SVOPL, SWT1, SYBU, SYCP3, SYDE1, SYMPK, SYN2, SYNE3, SYNGR3, SYNJ2, SYNJ2BP, SYNJ2BP-COX16, SYT12, SYT17, SYT3, SYTL1, SYTL3, SZRD1,
TAB2, TAC1, TACC1, TACC2, TACC3, TACO1, TADA3, TAF1, TAF12, TAF13, TAF4, TAF5, TAF5L, TAF6, TAF8, TAFA2, TAGAP-AS1, TALDO1, TAOK1, TARBP2, TARDBP, TARS2, TARS3, TAS2R41, TATDN1,
TATDN2, TATDN3, TAX1BP3, TBC1D10B, TBC1D13, TBC1D19, TBC1D2, TBC1D23, TBC1D24, TBC1D28, TBC1D2B, TBC1D31, TBC1D32, TBC1D3P5, TBC1D8B, TBCCD1, TBCD, TBL3, TBP, TBPL2, TBX10, TBX6, TC2N, TCEA2, TCEA3,
TCEAL9, TCEANC2, TCERG1, TCF25, TCF3, TCHP, TCOF1, TCP1, TCP10L, TCP1P2, TCTA, TCTN1, TCTN3, TDG, TDP1, TDRD12, TDRD3, TDRD6-AS1, TDRD9, TDRKH, TECPR1, TECR, TEDC1, TEDC2, TEF,
TEFM, TEKT1, TEKTL1, TEN1, TEN1-CDK3, TENM2, TENT2, TENT4B, TENT5A, TERF2, TES, TESK2, TESPA1, TEX101, TEX11, TEX19, TEX2, TEX30, TEX38, TEX56P, TFAM, TFAP2E, TFDP1, TFDP3, TFEB,
TFG, TFPT, TFR2, TFRC, TGFB1, TGFB3, TGFBI, TGIF1, TGM2, THAP1, THAP11, THAP12, THAP2, THAP4, THAP5, THAP6, THAP9, THAP9-AS1, THBS1, THBS3-AS1, THEM6, THEMIS2, THG1L, THNSL2, THOC1,
THOC2, THOC3, THOP1, THRA, THRAP3, THRSP, THSD4, THTPA, THUMPD1, THUMPD3-AS1, THYN1, TIAL1, TIALD, TIGD6, TIMD4, TIMM13, TIMM17A, TIMM21, TIMM22, TIMM44, TIMM8A, TIMMDC1, TJAP1, TJP3, TKFC,
TLCD3B, TLCD4, TLE3, TLE4, TLK2, TLN1, TM2D3, TM4SF1, TM4SF1-AS1, TM4SF5, TM9SF2, TM9SF4, TMBIM4, TMBIM6, TMC7, TMC8, TMCO1, TMED1, TMED3, TMED5, TMED7, TMED7-TICAM2, TMED9, TMEM100, TMEM101,
TMEM102, TMEM106A, TMEM109, TMEM11, TMEM11-DT, TMEM115, TMEM117, TMEM120B, TMEM121, TMEM126A, TMEM126B, TMEM127, TMEM129, TMEM131, TMEM138, TMEM150A, TMEM160, TMEM161A, TMEM161B, TMEM161B-DT, TMEM167A, TMEM167B, TMEM167B-DT, TMEM184B, TMEM186,
TMEM204, TMEM208, TMEM214, TMEM223, TMEM230, TMEM242, TMEM245, TMEM248, TMEM25, TMEM258, TMEM259, TMEM263, TMEM267, TMEM272, TMEM277P, TMEM30A-DT, TMEM33, TMEM43, TMEM44, TMEM51-AS2, TMEM54, TMEM59, TMEM60, TMEM63B, TMEM67,
TMEM69, TMEM70, TMEM74, TMEM74B, TMEM79, TMEM80, TMEM9, TMOD3, TMPRSS11CP, TMPRSS3, TMPRSS9, TMTC3, TMTC4, TMUB1, TMUB2, TNFAIP1, TNFRSF10D, TNFRSF14, TNFRSF21, TNFSF14, TNFSF8, TNKS2, TNKS2-DT, TNNT2, TNNT3,
TNPO2, TNR, TNRC6C, TNS2, TNS2-AS1, TNXB, TOB1, TOB1-AS1, TOE1, TOGARAM1, TOLLIP, TOM1, TOM1L2, TOMM20, TOMM40, TOMM40L, TOMM6, TOMM7, TOMM70, TONSL, TOP3A, TOP3B, TOR1A, TOR1AIP1, TOR1AIP2,
TOR2A, TOX2, TP53, TP53BP1, TPD52, TPD52L2, TPGS2, TPP2, TPR, TPRN, TPX2, TRABD, TRABD2B, TRAF2, TRAF3, TRAF5, TRAF7, TRAJ50, TRAJ59, TRAJ60, TRAK1, TRAK2, TRAM2-AS1, TRAPPC10, TRAPPC11,
TRAPPC13, TRAPPC2B, TRAPPC3, TRAPPC4, TRAPPC8, TRAPPC9, TRBV4-1, TRBV6-8, TRBV7-2, TRBV7-9, TRBV9, TRCG1P, TREX1, TRIAP1, TRIB3, TRIM10, TRIM11, TRIM15, TRIM16, TRIM16L, TRIM17, TRIM2, TRIM23, TRIM25, TRIM27,
TRIM4, TRIM45, TRIM46, TRIM5, TRIM54, TRIM62, TRIM66, TRIO, TRIOBP, TRIP10, TRIP11, TRIP13, TRIP4, TRIP6, TRIR, TRMO, TRMT10A, TRMT10B, TRMT11, TRMT112, TRMT13, TRMT1L, TRMT2A, TRMT61A, TRNT1,
TRPC4, TRPC4AP, TRPM4, TRRAP, TRUB1, TSACC, TSC2, TSC22D1-AS1, TSEN15, TSFM, TSGA10, TSHZ3, TSLIG2, TSLIG3C, TSNAX, TSNAX-DISC1, TSNAX-DT, TSNAXIP1, TSPAN1, TSPAN3, TSPAN32, TSPAN33, TSPOAP1, TSPYL2, TSR3,
TSSC4, TSSK3, TSTD1, TSTD2, TTBK1, TTBK2, TTC1, TTC13, TTC21A, TTC23, TTC27, TTC3, TTC33, TTC36-AS1, TTC38, TTC39A, TTC41P, TTC9B, TTLL11, TTLL12, TTLL13, TTLL3, TTLL4, TTLL6, TTLL7,
TTYH1, TTYH2, TTYH3, TUBA1B, TUBAP6, TUBB, TUBB2BP1, TUBD1, TUBE1, TUBG1, TUBGCP2, TUBGCP3, TUBGCP4, TUBGCP6, TUFM, TUG1, TULP3, TUSC2, TUT1, TUT4, TVP23B, TWF2-DT, TXLNA, TXLNB, TXLNG,
TXN2, TXNDC11, TXNDC12, TXNDC15, TXNDC16, TXNDC17, TXNDC9, TXNL1, TXNL4B, TYK2, TYMSP1, TYMSP2, TYW3, U2AF1L4, UAP1, UBA1, UBA3, UBA52, UBA6, UBA6-DT, UBAC1, UBAC2, UBALD1, UBAP1, UBAP2,
UBAP2L, UBE2D1, UBE2D2, UBE2D3, UBE2D4, UBE2F, UBE2H, UBE2I, UBE2L3, UBE2N, UBE2O, UBE2Q1, UBE2QL1, UBE2S, UBE2V1, UBE2Z, UBE3A, UBE3D, UBE4B, UBFD1, UBL3, UBL7, UBL7-DT, UBLCP1, UBN1,
UBP1, UBQLN1, UBQLN1-AS1, UBQLN4, UBR2, UBTD1, UBXN11, UBXN4, UBXN8, UCHL5, UCK1, UCK2, UCKL1, UFC1, UFD1, UFSP1, UFSP2, UGGT1, UGP2, UGT1A3, ULK4, UMAD1, UMPS, UNC13A, UNC13D,
UNC5D, UNK, UNKL, UPF3B, UPK2, UQCC1, UQCC4, UQCC6, UQCR10, UQCRB, UQCRB-AS1, UQCRC1, UQCRC2, UQCRFS1, UQCRFS1-DT, UQCRQ, URGCP, URI1, UROS, USE1, USF1, USH1C, USP11, USP15, USP16,
USP21, USP24, USP31, USP35, USP36, USP38, USP38-DT, USP39, USP40, USP43, USP44, USP48, USP5, USP7, USP8, USPL1, UST, UTP11, UTP14A, UTP15, UTP3, UTP6, UXT, VAC14, VAMP4,
VAMP7, VAPA, VARS2, VASP, VAT1, Vault, VCPIP1, VDAC2, VDR, VEZT, VGLL3, VHL, VIM, VIPAS39, VKORC1, VLDLR, VLDLR-AS1, VMA12, VMA22, VNN2, VPS11, VPS13D, VPS16, VPS26C, VPS29,
VPS33A, VPS33B, VPS35L, VPS37A, VPS37B, VPS41, VPS45, VPS4A, VPS50, VPS52, VPS53, VRK1, VRK3, VSIG1, VSIG10, VTI1B, VWA1, VWA5B1, WAPL, WAPL-DT, WARS2-AS1, WAS, WASF1, WASH3P, WASHC3,
WASHC4, WBP2, WDCP, WDFY2, WDPCP, WDR18, WDR24, WDR25, WDR26, WDR27, WDR3, WDR31, WDR35, WDR35-DT, WDR36, WDR37, WDR4, WDR46, WDR55, WDR59, WDR6, WDR62, WDR64, WDR7, WDR74,
WDR77, WDR81, WDR82, WDR87, WDR87BP, WDR89, WDTC1, WFDC1, WFDC12, WFDC6, WFDC8, WNK1, WNK3, WNK4, WNT10B, WNT2B, WNT5B, WNT7B, WNT8B, WRAP53, WRAP73, WRN, WRNIP1, WSCD2, WSPAR,
WTAP, WWC1, WWOX, WWOX-AS1, XIST, XKR6, XKR8, XKR9, XNDC1N, XPC, XPO1, XPO6, XPOT, XPR1, XRCC1, XRCC4, XRN2, XRRA1, XTBD1, XYLB, XYLT2, YARS2, YBX2, YBX3, YIF1B,
YIPF6, YJU2B, YME1L1, YPEL4, YTHDC1, YTHDF1, YWHAG, YWHAQ, YWHAQP5, YWHAZ, YY1, Y_RNA, Z82214.1, Z92544.2, Z93241.1, Z98752.4, ZBED6, ZBTB10, ZBTB17, ZBTB18, ZBTB32, ZBTB37, ZBTB4, ZBTB40, ZBTB41,
ZBTB49, ZBTB7A, ZBTB8B, ZC2HC1C, ZC3H10, ZC3H11A, ZC3H12A, ZC3H12D, ZC3H15, ZC3H18, ZC4H2, ZCCHC17, ZCCHC4, ZCCHC7, ZCCHC8, ZCWPW2, ZDHHC14, ZDHHC15, ZDHHC16, ZDHHC17, ZDHHC18, ZFAND2A, ZFAND2A-DT, ZFAND4, ZFAND6,
ZFAS1, ZFC3H1, ZFHX2, ZFHX4, ZFP1, ZFP14, ZFP28, ZFP28-DT, ZFP3, ZFP30, ZFP36L1, ZFP37, ZFP69B, ZFP82, ZFP90, ZFP91, ZFR, ZFYVE1, ZFYVE19, ZFYVE28, ZGPAT, ZIC2, ZIK1, ZKSCAN2, ZKSCAN2-DT,
ZKSCAN4, ZKSCAN5, ZKSCAN8, ZMAT5, ZMIZ1, ZMIZ2, ZMPSTE24, ZMYM1, ZMYM4, ZMYM6, ZMYND11, ZMYND12, ZMYND8, ZNF10, ZNF112, ZNF12, ZNF133, ZNF134, ZNF140, ZNF143, ZNF143-AS1, ZNF146, ZNF148, ZNF155, ZNF165,
ZNF169, ZNF17, ZNF174, ZNF180, ZNF181, ZNF184, ZNF185, ZNF189, ZNF2, ZNF200, ZNF207, ZNF211, ZNF212, ZNF213, ZNF213-AS1, ZNF219, ZNF221, ZNF222, ZNF223, ZNF224, ZNF225, ZNF225-AS1, ZNF226, ZNF227, ZNF229,
ZNF230, ZNF230-DT, ZNF232, ZNF232-AS1, ZNF233, ZNF234, ZNF235, ZNF236, ZNF239, ZNF24, ZNF25, ZNF25-DT, ZNF252P, ZNF256, ZNF26, ZNF260, ZNF263, ZNF268, ZNF274, ZNF276, ZNF277, ZNF280C, ZNF280D, ZNF281, ZNF282,
ZNF283, ZNF284, ZNF285, ZNF286A, ZNF286B, ZNF292, ZNF295-AS1, ZNF3, ZNF30, ZNF302, ZNF304, ZNF316, ZNF317, ZNF32, ZNF324, ZNF324B, ZNF329, ZNF331, ZNF333, ZNF337, ZNF33A, ZNF33B, ZNF341-AS1, ZNF343, ZNF345,
ZNF350, ZNF354A, ZNF354B, ZNF354C, ZNF358, ZNF37A, ZNF37BP, ZNF382, ZNF383, ZNF384, ZNF394, ZNF398, ZNF416, ZNF417, ZNF419, ZNF420, ZNF425, ZNF428, ZNF436, ZNF436-AS1, ZNF444, ZNF446, ZNF449, ZNF45, ZNF451,
ZNF460, ZNF460-AS1, ZNF461, ZNF470, ZNF470-DT, ZNF473, ZNF473-AS1, ZNF485, ZNF488, ZNF500, ZNF503-AS1, ZNF503-AS2, ZNF510, ZNF511, ZNF511-PRAP1, ZNF513, ZNF514, ZNF518A, ZNF521, ZNF524, ZNF527, ZNF529, ZNF529-AS1, ZNF530, ZNF532,
ZNF536, ZNF540, ZNF542P, ZNF544, ZNF546, ZNF547, ZNF548, ZNF549, ZNF550, ZNF551, ZNF552, ZNF554, ZNF565, ZNF566, ZNF566-AS1, ZNF567, ZNF568, ZNF569, ZNF56P, ZNF570, ZNF571, ZNF571-AS1, ZNF573, ZNF575, ZNF582,
ZNF582-DT, ZNF583, ZNF584, ZNF585B, ZNF586, ZNF587, ZNF587B, ZNF589, ZNF597, ZNF598, ZNF599, ZNF605, ZNF606, ZNF606-AS1, ZNF607, ZNF610, ZNF613, ZNF621, ZNF624, ZNF628, ZNF649, ZNF652, ZNF655, ZNF658, ZNF667,
ZNF667-AS1, ZNF674, ZNF674-AS1, ZNF684, ZNF687, ZNF687-AS1, ZNF688, ZNF689, ZNF691, ZNF691-DT, ZNF697, ZNF710, ZNF717, ZNF721, ZNF736, ZNF74, ZNF740, ZNF749, ZNF75D, ZNF767P, ZNF771, ZNF772, ZNF773, ZNF774, ZNF776,
ZNF780A, ZNF780B, ZNF781, ZNF782, ZNF786, ZNF787, ZNF79, ZNF790, ZNF793, ZNF793-AS1, ZNF8, ZNF8-DT, ZNF8-ERVK3-1, ZNF805, ZNF827, ZNF829, ZNF830, ZNF837, ZNF839, ZNF84, ZNF84-DT, ZNF843, ZNF850, ZNF850-DT, ZNF862,
ZNF875, ZNF879, ZNF891, ZNF892, ZNFX1, ZNHIT3, ZNRD2, ZPR1, ZRANB3, ZSCAN18, ZSCAN2, ZSCAN20, ZSCAN22, ZSCAN30, ZSCAN31, ZSCAN32, ZSCAN5A, ZSWIM2, ZSWIM8, ZSWIM9, ZUP1, ZW10, ZWINT, ZXDC, ZYX,
ZZEF1, ZZZ3
